GO term: TOM complex
Species: Rattus norvegicus
Database: Gene Ontology annotations
Description: A large mitochondrial outer membrane translocase complex that mediates transport of proteins into mitochondrial compartments. TOM transports beta-barrel precursors across the outer membrane and the sorting and assembly machinery (SAM complex) inserts them into the target membrane.
Identifier: GO:0140596
Synonyms: translocase of the outer mitochondrial membrane
Parent terms: is a mitochondrial outer membrane translocase complex
Aspect: cellular component
Evidence codes: IEA electronic annotation; ISO sequence orthology

Genes annotated directly (2):
- Mul1 (mitochondrial E3 ubiquitin protein ligase 1): part of, IEA; ISO
- Trabd (TraB domain containing): part of, ISO
